endocardial cell differentiation
Danio rerio, ZFIN single-gene phenotypes, by affected structure or process

The process in which a relatively unspecialized cell acquires the specialized structural and/or functional features of an endocardial cell. An endocardial cell is a specialized endothelial cell that makes up the endocardium portion of the heart. The endocardium is the innermost layer of tissue of the heart, and lines the heart chambers.

Identifier: GO:0060956
Parent terms: is a cardiac endothelial cell differentiation; part of endocardium development
Aspect: biological process

Genes whose perturbation gives this phenotype (1):
- has2 (hyaluronan synthase 2): (decreased process quality) la116Tg + MO1-has2 ZDB-PUB-110802-1
